Organism: Mus musculus
Source: miEAA, MNDR precursor

microRNAs (122):
mmu-let-7b, mmu-let-7d, mmu-let-7e, mmu-let-7f-1, mmu-mir-107, mmu-mir-10b, mmu-mir-1224, mmu-mir-125a, mmu-mir-125b-2, mmu-mir-127, mmu-mir-129-2, mmu-mir-130a, mmu-mir-132, mmu-mir-133b, mmu-mir-134, mmu-mir-135b, mmu-mir-138-1, mmu-mir-139, mmu-mir-140, mmu-mir-146a, mmu-mir-146b, mmu-mir-148b, mmu-mir-149, mmu-mir-153, mmu-mir-17,
mmu-mir-181a-1, mmu-mir-181c, mmu-mir-181d, mmu-mir-1839, mmu-mir-186, mmu-mir-187, mmu-mir-1897, mmu-mir-191, mmu-mir-1941, mmu-mir-1947, mmu-mir-19a, mmu-mir-1b, mmu-mir-200a, mmu-mir-203, mmu-mir-208a, mmu-mir-20b, mmu-mir-210, mmu-mir-211, mmu-mir-212, mmu-mir-216b, mmu-mir-218-2, mmu-mir-22, mmu-mir-221, mmu-mir-222, mmu-mir-223,
mmu-mir-224, mmu-mir-23a, mmu-mir-24-2, mmu-mir-27a, mmu-mir-294, mmu-mir-297c, mmu-mir-298, mmu-mir-29a, mmu-mir-29b-1, mmu-mir-300, mmu-mir-301b, mmu-mir-302b, mmu-mir-30a, mmu-mir-30e, mmu-mir-323, mmu-mir-324, mmu-mir-325, mmu-mir-326, mmu-mir-328, mmu-mir-330, mmu-mir-331, mmu-mir-335, mmu-mir-337, mmu-mir-338, mmu-mir-339,
mmu-mir-345, mmu-mir-34a, mmu-mir-34b, mmu-mir-350, mmu-mir-361, mmu-mir-374c, mmu-mir-375, mmu-mir-380, mmu-mir-381, mmu-mir-409, mmu-mir-425, mmu-mir-431, mmu-mir-433, mmu-mir-455, mmu-mir-466d, mmu-mir-466l, mmu-mir-467b, mmu-mir-467c, mmu-mir-467d, mmu-mir-467e, mmu-mir-470, mmu-mir-483, mmu-mir-487b, mmu-mir-488, mmu-mir-491,
mmu-mir-494, mmu-mir-499, mmu-mir-503, mmu-mir-509, mmu-mir-532, mmu-mir-542, mmu-mir-551b, mmu-mir-668, mmu-mir-669c, mmu-mir-669f, mmu-mir-669h, mmu-mir-673, mmu-mir-674, mmu-mir-675, mmu-mir-676, mmu-mir-712, mmu-mir-742, mmu-mir-760, mmu-mir-875, mmu-mir-881, mmu-mir-883a, mmu-mir-92b

microRNA set: Epilepsia partialis continua
